# POU4F1 (POU class 4 homeobox 1)

Organism: Homo sapiens
Source: ChEA3 tissue library, osteoblast
Content: genes co-expressed with the factor in samples of this tissue

Co-expressed genes (300):
WT1, MYL1, RP6-24A23.6, GATA5, IRS4, VGLL2, TAC3, MYOD1, SHD, GAGE12C, GAGE12D, RPL7P3, CYP4F32P, LA16C-349E11.1, MAGEB2, RP11-408E5.4, AC006548.26, AC073464.11, AP000362.1, CASP1P1, CH17-60O17.1, CH17-60O17.4, CTD-2272G21.1, CTD-2526L21.2, CTD-2587H24.4,
CTD-2651B20.2, DUX4L10, DUX4L11, DUX4L14, DUX4L15, ENSAP3, FAM8A3P, FGFR1OP2P1, GKN3P, HBZ, HMGB1P29, IGHV3-79, IGLV3-29, IGLV7-46, KRTAP8-2P, MGAT2P1, MRPL50P1, MTCO2P4, MYCLP2, NCOR1P3, OR8S21P, PPP1R26P3, PPP1R2P5, RP1-66C13.4, RP11-1149M3.2,
RP11-130N24.2, RP11-16F15.4, RP11-179A10.3, RP11-197B12.1, RP11-294C11.11, RP11-300I6.5, RP11-366M4.14, RP11-432M8.19, RP11-544M22.3, RP11-636N17.1, RP11-983G14.2, RP4-607J2.1, RPP40P2, SSR1P2, TRBV12-2, TRIM43CP, TRIM51BP, UGT1A5, UNCX, USP17L12, USP17L21, VDAC1P12, VN1R91P, IGHV3-42, RP11-294C11.3,
C6orf15, MYF5, RP1-302G2.5, OR10R3P, MEPE, NCAPGP2, MYL2, PAX7, F13A1, GPR179, ACTC1, BECN2, ELAVL2, TNNI1, RAPSN, XAGE1A, RP11-320N7.1, KCNH2, CHRND, AC006022.4, AF238380.8, FAM166AP1, FGF4, FIGLA, IL6RP1,
MS4A13, OR7E83P, RP11-230C9.1, RP5-1100H13.3, RP5-831C21.1, SPIC, TRIM49D1, YY1P1, ASB5, MYMK, L1CAM, HOXB8, MYH7, LBX1, BPIFA1, HOXB6, MSTN, UTF1, GABRA3, ADGRA1, NGFR, NPY5R, FNDC5, MYOG, SMYD1,
NKX2-1, CDH15, ALPK3, AVPR2, CIR1P2, HOXB5, OR2W3, MYBPC1, SOX8, PAGE2, MNX1, WNT3A, NOP56P2, MAGEB6, CHRNA1, BEND4, CAMKV, LHX6, SBK2, PRAME, DUSP9, KCNQ2, UTS2R, EPHA7, CDX2,
SGCA, PRRT4, SFRP5, KLHL41, MYL11, FOXD3, TNNT2, ACTA1, NKX2-4, HOXB9, MYO18B, MMP9, FLT4, CAV3, SOX21, HS3ST5, KLK8, CT45A10, CKM, RP11-775A1.2, SAGE1, XIRP2, HOXB3, RP11-723C11.2, DUSP13B,
NNAT, NRAP, GZMB, TNFRSF13C, PRR35, FITM1, SP9, HMX1, MB, NES, CBFA2T3, ARPP21, DUX4L13, GH2, IGHVII-65-1, IGFBPL1, TNNC1, MAPK15, TCF15, MYBPH, AMH, GALNT13, MAGEA1, JPH1, GATA4,
MAGEA2, KLHL40, MYO3A, CHRNG, ACTB, PAGE5, ELMOD1, MGAT5B, PITX3, OLIG2, HOOK1, FXYD6, GATM, VASH2, TRIM58, TP73, MYF6, FAM163B, ARHGAP4, FGFR4, RBFOX1, MUSK, RASGRF1, NKX3-2, MAGEA4,
AC079987.2, RP13-26D14.2, TRGV2, CHRNA4, PRF1, MEGF10, BMP7, RP11-551L14.8, EN2, MPO, LRRC17, TNNT3, LAD1, MYCL, RP1-85D24.1, ILF3, GABRQ, SFTA3, LTK, COX6A2, HAND1, IGKV1OR-2, NKAIN4, CHRNB1, MATK,
DOK7, LHX1, DLL1, LYPD6, PRDM13, GPC2, TBX20, QRFPR, NKX1-2, LIN28B, NUP210P1, RP11-169D4.4, RPL23AP28, CRPP1, RP11-641A6.8, KCNJ4, SMPX, FOLR1, OR2T8, TMEM229A, CA2, MEIOB, GBX1, VSIG2, HOXB4,
TRIM55, FRMPD1, OR4F4, BHLHE23, CARD18, GRPEL2P3, IGHV7-81, IGLC3, OR2AT2P, OR7E163P, RP11-273P3.1, RP11-63E5.1, SCGB1C1, TRDV2, WNK2, FXYD6-FXYD2, RP11-415I12.2, TIE1, PRPH, NCAM1, HBB, CTD-2318O12.1, ST8SIA4, ARHGAP40, HOXB7
